# Liver_Chiba04_52genes

Organism: Homo sapiens
Source: GeneSigDB
Tissue: Liver
Study organism: Human
Platform: IntelliGene Human Cancer CHIP
Source paper: PMID 15452378, Table21

Table 2. Genes upregulated by TSA treatment *Blank entries indicate that data points did not pass the microarray spot of housekeeping genes during data analysis. **Upregulated (ratio >2.0) genes at least in 2 cell lines are shown in bold type.

Genes (51):
- TP53I11 (tumor protein p53 inducible protein 11)
- AC002094.1
- JUP (junction plakoglobin)
- MMP13 (matrix metallopeptidase 13)
- BAD (BCL2 associated agonist of cell death)
- CD9 (CD9 molecule)
- FASTK (Fas activated serine/threonine kinase)
- COL1A2 (collagen type I alpha 2 chain)
- GLRX (glutaredoxin)
- CGB5 (chorionic gonadotropin subunit beta 5)
- CAV2 (caveolin 2)
- CDKN2C (cyclin dependent kinase inhibitor 2C)
- JUNB (JunB proto-oncogene, AP-1 transcription factor subunit)
- QSOX1 (quiescin sulfhydryl oxidase 1)
- CCN2 (cellular communication network factor 2)
- ITGA7 (integrin subunit alpha 7)
- MMP19 (matrix metallopeptidase 19)
- MMP11 (matrix metallopeptidase 11)
- RHOG (ras homolog family member G)
- TRIP6 (thyroid hormone receptor interactor 6)
- PDGFRB (platelet derived growth factor receptor beta)
- KRT19 (keratin 19)
- KRT14 (keratin 14)
- ARHGDIB (Rho GDP dissociation inhibitor beta)
- CD8B (CD8 subunit beta)
- FOSB (FosB proto-oncogene, AP-1 transcription factor subunit)
- ITGA3 (integrin subunit alpha 3)
- IGFBP2 (insulin like growth factor binding protein 2)
- TIMP3 (TIMP metallopeptidase inhibitor 3)
- BSG (basigin (Ok blood group))
- COL11A2 (collagen type XI alpha 2 chain)
- SOD3 (superoxide dismutase 3)
- TGFB1 (transforming growth factor beta 1)
- FBN2 (fibrillin 2)
- VEGFC (vascular endothelial growth factor C)
- BMP4 (bone morphogenetic protein 4)
- CASP9 (caspase 9)
- KRT7 (keratin 7)
- ANK1 (ankyrin 1)
- LUM (lumican)
- NGFR (nerve growth factor receptor)
- HBEGF (heparin binding EGF like growth factor)
- HLA-A (major histocompatibility complex, class I, A)
- FOS (Fos proto-oncogene, AP-1 transcription factor subunit)
- EFNB3 (ephrin B3)
- TIMP2 (TIMP metallopeptidase inhibitor 2)
- PLA2G6 (phospholipase A2 group VI)
- CD36 (CD36 molecule (CD36 blood group))
- SIVA1 (SIVA1 apoptosis inducing factor)
- APRT (adenine phosphoribosyltransferase)
- BMP6 (bone morphogenetic protein 6)
